Therapeutic Target Database, successful target

Drugs by highest clinical status
Approved: Delafloxacin Meglumine (inhibitor)

Function: Essential for replication and transcription in prokaryotes. Catalyses ATP-dependent DNA supercoiling activity.
EC number: EC 5.99.1.3
Synonyms: Malaria DNA gyrase subunit A
Gene: Malaria gyrase
Target: Plasmodium DNA gyrase (Malaria gyrase)
